Novosphingobium aromaticivorans DSM 12444: curated Gene Ontology annotations
Source: UniProt-GOA
Evidence codes: EXP inferred from experiment; IDA direct assay

carbohydrate catabolic process (biological process, GO:0016052)
- manD (D-mannonate dehydratase): involved in, IDA PMID:17944491

homoserine O-acetyltransferase activity (molecular function, GO:0004414)
- metAA (Homoserine O-acetyltransferase): enables, EXP PMID:28581482

magnesium ion binding (molecular function, GO:0000287)
- manD: enables, IDA PMID:17944491

mannonate dehydratase activity (molecular function, GO:0008927)
- manD: enables, IDA PMID:17944491
